# Metabolism: lipid: beta oxidation

Organism: Caenorhabditis elegans
Source: WormCat

Genes (78):
- acbp-3 (Acyl-CoA-binding protein homolog 3)
- acbp-6 (ACB domain-containing protein)
- acdh-1 (Short/branched chain specific acyl-CoA dehydrogenase, mitochondrial)
- acdh-10 (putative medium-chain specific acyl-CoA dehydrogenase 10, mitochondrial)
- acdh-2 (Acyl-CoA dehydrogenase/oxidase N-terminal domain-containing protein;Acyl-CoA_dh_N domain-containing protein;Short/branched chain specific acyl-CoA dehydrogenase, mitochondrial)
- acdh-7 (Medium-chain specific acyl-CoA dehydrogenase, mitochondrial)
- acdh-8 (medium-chain acyl-CoA dehydrogenase)
- acdh-9 (Isobutyryl-CoA dehydrogenase, mitochondrial)
- acly-1 (putative ATP-citrate synthase)
- acly-2 (ATP-citrate synthase)
- aco-2 (putative aconitate hydratase, mitochondrial)
- acox-1.1 (Acyl-coenzyme A oxidase acox-1.1)
- acox-1.2 (Acyl-coenzyme A oxidase acox-1.2)
- acox-1.3 (Acyl-coenzyme A oxidase acox-1.3)
- acox-1.4 (Acyl-coenzyme A oxidase acox-1.4)
- acox-1.5 (putative acyl-coenzyme A oxidase acox-1.5)
- acox-1.6 (Acyl-coenzyme A oxidase)
- acox-3 (Acyl-coenzyme A oxidase acox-3)
- B0272.3 (putative 3-hydroxyacyl-CoA dehydrogenase B0272.3)
- B0272.4 (enoyl-CoA hydratase/isomerase family protein)
- bckd-1A (2-oxoisovalerate dehydrogenase subunit alpha;2-oxoisovalerate dehydrogenase subunit alpha, mitochondrial)
- bigr-1 (HAD family phosphatase)
- C04E6.7 (HAD family phosphatase)
- C17C3.1 (Acyl-coenzyme A thioesterase 8)
- C17C3.3 (Acyl-coenzyme A thioesterase 8)
- C24A3.4 (Alpha-methylacyl-CoA racemase)
- C25H3.14 (Acyl-coenzyme A thioesterase 13)
- C25H3.3 (Acyl-coenzyme A thioesterase 13)
- C31H5.6 (BAAT/Acyl-CoA thioester hydrolase C-terminal domain-containing protein;BAAT/acyl-CoA thioester hydrolase protein)
- C32E8.9 (Ethylmalonyl-CoA decarboxylase)
- C37H5.13 (Acetyltransferase;Acyl-coenzyme A thioesterase 8;RRM_2 domain-containing protein)
- cpt-1 (carnitine O-palmitoyltransferase)
- cpt-2 (Calponin-homology (CH) domain-containing protein;Choline/carnitine acyltransferase domain-containing protein)
- cpt-3 (Choline/carnitine acyltransferase domain-containing protein)
- cpt-4 (Choline/carnitine acyltransferase domain-containing protein)
- cpt-5 (Choline/carnitine acyltransferase domain-containing protein)
- cpt-6 (Choline/carnitine acyltransferase domain-containing protein)
- D2021.4 (Acyl-CoA thioesterase-like C-terminal domain-containing protein;HotDog ACOT-type domain-containing protein)
- dbt-1 (Lipoamide acyltransferase component of branched-chain alpha-keto acid dehydrogenase complex, mitochondrial)
- decr-1.1 (putative oxidoreductase F53C11.3)
- decr-1.2 (putative 2,4-dienoyl-CoA reductase decr-1.2)
- decr-1.3 (putative 2,4-dienoyl-CoA reductase 3)
- ech-1.1 (Trifunctional enzyme subunit alpha, mitochondrial)
- ech-1.2 (Trifunctional enzyme subunit alpha, mitochondrial)
- ech-2 (Enoyl-CoA hydratase domain-containing protein 3, mitochondrial)
- ech-3 (Enoyl-CoA hydratase)
- ech-4 (Delta(3),Delta(2)-enoyl-CoA isomerase)
- ech-5 (Enoyl-CoA hydratase, mitochondrial)
- ech-6 (putative enoyl-CoA hydratase, mitochondrial)
- ech-7 (putative enoyl-CoA hydratase, mitochondrial)
- ech-8 (Enoyl-CoA Hydratase)
- ech-9 (Enoyl-CoA Hydratase)
- F21C10.10 (3-hydroxyacyl-CoA dehydrogenase NAD binding domain-containing protein)
- F25E2.3 (Acyl-CoA thioesterase II)
- F42H10.6 (Putative esterase F42H10.6)
- F54C8.1 (putative 3-hydroxyacyl-CoA dehydrogenase F54C8.1)
- F57F4.1 (HotDog ACOT-type domain-containing protein)
- F58A6.1 (Delta(3,5)-Delta(2,4)-dienoyl-CoA isomerase, mitochondrial)
- haao-1 (3-hydroxyanthranilate 3,4-dioxygenase)
- hacd-1 (3-hydroxyacyl-CoA dehydrogenase)
- hach-1 (3-hydroxyisobutyryl-CoA hydrolase, mitochondrial)
- hadb-1 (putative 3-ketoacyl-CoA thiolase)
- K05B2.4 (Acyl-coenzyme A thioesterase 1-like)
- kat-1 (Acetyl-CoA acetyltransferase homolog, mitochondrial)
- maoc-1 (MaoC-like domain-containing protein)
- mce-1 (Methylmalonyl-CoA epimerase, mitochondrial)
- pcca-1 (Propionyl-CoA carboxylase alpha chain, mitochondrial)
- pccb-1 (Propionyl-CoA carboxylase beta chain, mitochondrial)
- phyh-1 (phytanoyl-CoA dioxygenase)
- R10E4.9 (Very-long-chain (3R)-3-hydroxyacyl-CoA dehydratase)
- T05E7.1 (BAAT_C domain-containing protein)
- T07D3.9 (HotDog ACOT-type domain-containing protein)
- T22B7.7 (HotDog ACOT-type domain-containing protein)
- W03D8.8 (BAAT/acyl-CoA thioester hydrolase protein)
- W03F9.4 (Choline/carnitine acyltransferase domain-containing protein)
- Y25C1A.13 (Delta(3,5)-Delta(2,4)-dienoyl-CoA isomerase, mitochondrial)
- Y71F9B.9 (3-hydroxyacyl-CoA dehydrogenase)
- Y87G2A.2 (Acyl-coenzyme A thioesterase 8)
